PMC2941458-pone.0012664.s015.xls-up Only ips-Unnamed 1
Homo sapiens, Enrichr library Rummagene signatures

Study: PMC2941458
Set type: gene sets mined from supplementary tables of open-access papers
Resource: https://rummagene.com/

Labelled up (45):
EZR, DIAPH2, BCL11A, CENPU, FGFR4, CORO2A, PCSK9, PKP2, NPPB, MYBL2, HESX1, TSPAN12, PRKCZ, LGALSL, NRN1L, CGN, FRZB, RARRES2, IGDCC3, SOX3, SLC2A14, BEX2, KLKB1, GINS1, PLPP2,
RGS5, ARG2, RAB17, PRIM1, SLC2A3, ARHGAP45, SLC1A6, CER1, RFC4, RABGAP1L, DLK1, BEX1, GALNT3, SLC7A2, FBXL16, CA2, WNK3, HAPLN1, DAPK1, MAP3K9
